Organism: Homo sapiens
Source: ChEA3 tissue library, all tissues
Content: genes co-expressed with the factor in samples of this tissue

Co-expressed genes (299):
RP11-457K10.2, HOXD4, AC009336.19, HMGB1P46, RBM22P4, OTOP2, RP11-456P18.2, DDX53, POTED, CTD-2135J3.4, HOXD9, RP11-989E6.13, RP11-368J22.2, CTC-479C5.6, HOXD10, PDE4DIPP4, STXBP6, FABP5P3, TBCAP2, RP1-21O18.3, HOXC4, MEOX2, OPN4, ZNF256, HOXB5,
SLC5A7, RP11-296E7.1, RDH12, RP11-652G5.1, GPBAR1, RP11-348H3.2, PRPH, CDKL2, PHETA1, RGPD8, HOXD11, HOXD1, HOXD8, DKK2, SIX1, ANGPTL5, RP11-403I13.9, SPANXN1, KIZ, NR2F2, TULP2, COPS2, HOXB3, WFIKKN2, PLPPR1,
LMOD1, KB-1562D12.2, MLLT10P1, ADAMTSL1, HOXC10, CSPG4P11, RPS10P2, IMPA1, CH507-9B2.5, CLSTN2, RP11-403I13.4, FZD1, HOXA4, TBX2, RPL7L1P10, PNMA5, HOXB6, PDCD6IPP1, XAGE2, RCOR3, HOXD13, SNX18P3, YTHDF3, FASTKD5, CSPG4P10,
HOXA10, PGAP4, CTC-360J11.4, CBLB, PCBP2, SOSTDC1, SCN4B, RP11-167N24.3, RP11-505K9.4, CSPG4P13, TGM7, HOXA3, RP11-467H10.1, HOXA5, HSPA12A, RP1-146I3.1, HOXB8, SCARA3, TANC1, TMTC2, HLA-K, FAM199X, ADGRL3, SLC18A3, SLC52A2,
SLC2A11, NEURL4, AC004381.8, RP11-134F2.7, RP11-23J9.7, HTR1B, GSTCD, PAPOLB, SCAMP1, BUD13P1, TOMM40, HOXC12, PIK3C3, RP6-24A23.6, ZBTB45P1, ZPLD1, MEOX1, SERTM2, USP9Y, USF2, UBE2Q1, RP11-123K3.4, FSD1, AC093724.2, CTD-2547E10.6,
OR2C3, PAFAH1B1, ETNK2, FBXO17, ACKR5, RP11-720N19.1, CNKSR1, CDC50B, RP5-1052I5.2, POU4F2, MAGEA4, RP11-1221G12.2, AC027682.1, CTD-2542C24.2, EMILIN3, PHOX2B, RP11-106M3.2, CMTM8, SELENON, SLC14A2, TRIOBP, C5orf58, UBE2A, BMS1P7, OSR1,
DCHS1, OR6K1P, AC131097.4, RPS7P8, SSPN, TSSC4, ENPP7P4, STRADA, AMOTL1, RPUSD1, RPL30P11, CDK16, PSG8, PRICKLE1, TRO, GALNT18, POLDIP2, MINDY2, BMS1P3, ZNF205, RP11-1223D19.2, BRPF3, RP11-141C7.5, SERPINI2, EPHA5,
HOXB9, VPS11, RAPGEF6, RP11-382B18.5, KIF26A, COL5A2, SLC23A2, RP11-526D8.7, TSPAN9, HOXC6, AKAP4, DEGS1, RAB11FIP5, CHAF1B, OR2A4, OSBPL11, RP11-343C2.9, RP11-574E24.3, SYNM, CTD-2574D22.6, RP11-46I8.1, RP11-98J23.1, KRTAP5-2, NPHS2, CSPG4P5,
HAND2, HOXA7, WIF1, RP11-805L22.2, DENND10P1, GOLGA8M, CSTF3, RP11-460E7.8, HOXA6, SPTLC1P1, IPO11, NPR1, ATP6V1B1, PTCHD3P1, HOXA11, CAPN3, FRMD5, ALS2, C2orf78, CRISP2, IGFBP7, RP11-508N22.9, SPATA31A5, TRMT1, RP11-249L12.1,
LMAN2, PRRX2, RP11-885B4.2, NEFL, CDKN2C, EGFLAM, FAT4, CDH12, ZNF776, SMARCA4, ADGRA2, SPTAN1, HMGXB4, RNASE4, SMC1B, CYP4F29P, MS4A14, RP11-697N18.3, ALX3, ARHGAP24, PRSS51, INTS3, HOXC5, SF3A2, RP11-527L4.9,
MRGBP, CACNA1H, MPRIP, COL16A1, PGK2, UNC5B, CHD3, PKDCC, RP11-384K6.6, HOXB4, DUXAP9, TPD52L3, EDNRA, PCOLCE, RP11-163E9.1, CDK10, TFAP2A, AMMECR1L, TMPRSS3, PCDHGB1, NUMA1, PTMS, SLIT3, DDR2, NTAN1P2,
FKBP10, THBS3, HOXC11, RP11-1109M24.13, SOX30, ATN1, C21orf140, CRTAP, SULT2B1, GASK1A, TCP11, NR2F1, MID2, GPR79P, CXXC1P1, SORBS3, NOSTRIN, FOXC1, U51561.1, MAZ, DEFB109D, UBA1, SSX7, SPATA31A1

Transcription factor: HOXD3 (homeobox D3)
